# PMC2547860__F6

Organism: Homo sapiens
Source: Harmonizome dataset PFOCR Pathway Figure Associations 2023
Set type: pathway

Networks among genes involved in milk fat synthesis (Pathway Figure Optical Character Recognition, )

Genes (29):
SREBF1, SCD, FADS1, LPL, THRSP, BTN1A1, EPO, PPARGC1A, FADS2, SCAP, SPTLC1, GPAM, SREBF2, INSIG2, OSBP, ACSS2, SPHK2, ABCG2, ACSL1, VLDLR, ABCA1, FASN, INSIG1, FABP3, LPIN1,
PPARGC1B, XDH, ACACA, DGAT1

Study: PMC2547860
Link: https://pfocr.wikipathways.org/figures/PMC2547860__F6.html
